tRNA (5-carboxymethyluridine(34)-5-O)-methyltransferase activity
Bos taurus, Gene Ontology annotations

Catalysis of the reaction: 5-(carboxymethyl)uridine34 in tRNA + S-adenosyl-L-methionine = 5-(2-methoxy-2-oxoethyl)uridine34 in tRNA + S-adenosyl-L-homocysteine. The methylation occurs on the modified base.

Identifier: GO:0106335
Parent terms: is a tRNA (uridine) methyltransferase activity
Aspect: molecular function
Evidence codes: IBA biological aspect of ancestor; IEA electronic annotation

Genes annotated directly (2):
- ALKBH8 (alkB homolog 8, tRNA methyltransferase): enables, IEA; IBA
- TRMT9B (tRNA methyltransferase 9B (putative)): enables, IBA
